# SRY 25088423 CHIPCHIP EMBRYONICGONADS MOUSE

Organism: Mus musculus (genes given as human orthologs)
Source: ChEA3, literature ChIP-seq library
Content: genes bound by the factor in one published ChIP-seq study

Putative targets (2770):
AANAT, ABCA3, ABCA7, ABCB11, ABCB9, ABCF2, ABCG8, ABHD14B, ABHD4, ABI2, ABL1, ABTB1, ACAA2, ACAP1, ACE, ACER2, ACHE, ACLY, ACOT12, ACOX2, ACSBG1, ACSBG2, ACSF2, ACSF3, ACSL6,
ACSS3, ACTA1, ACTB, ACTBL2, ACTL6A, ACTN1, ACTR3, ACVRL1, ACY3, ADA, ADAM10, ADAM11, ADAM2, ADAMTS10, ADAMTS12, ADAMTS15, ADAMTS16, ADAMTS17, ADAMTS19, ADAMTS2, ADAMTS20, ADAMTS5, ADAMTS7, ADAMTSL2, ADAP2,
ADARB1, ADCY4, ADCY5, ADCY7, ADCYAP1R1, ADGRA2, ADGRB2, ADGRE5, ADGRF2P, ADGRG1, ADGRG3, ADGRG5, ADGRL3, ADH5, ADHFE1, ADI1, ADORA3, ADPRHL1, ADRA2A, ADRA2C, ADRB3, AFF2, AFF4, AGAP2, AGAP3,
AGBL5, AGFG2, AGO2, AGPAT1, AGRN, AGT, AGTR1, AGXT, AHDC1, AHSA2P, AIF1L, AIFM2, AIFM3, AIPL1, AIRE, AK3, AK4, AKAP1, AKAP3, AKT1S1, AKTIP, ALAD, ALDH3B1, ALDOC, ALG1,
ALG13, ALG9, ALK, ALOX15, AMBP, AMBRA1, AMDHD2, AMFR, AMIGO3, AMN, AMOTL2, ANK1, ANKLE1, ANKRD12, ANKRD28, ANKRD6, ANO5, ANTXR2, ANXA4, ANXA5, AP1S1, AP1S2, AP3B2, APBB1IP, APC2,
API5, APLF, APOC2, APOC4, APOE, APPBP2, AQP11, AQP12A, AQP7, AQP8, AR, ARAP1, ARC, ARCN1, ARF1, ARF3, ARFGAP3, ARG2, ARHGAP1, ARHGAP25, ARHGAP35, ARHGAP45, ARHGAP6, ARHGDIA, ARHGEF10L,
ARHGEF19, ARHGEF25, ARHGEF40, ARID3B, ARID5B, ARIH1, ARNT2, ARPC1B, ARRDC1, ARSA, ART1, ART4, ART5, ARTN, ASB16, ASB6, ASB8, ASCC1, ASCL2, ASIC2, ASIC3, ASIC4, ASPDH, ASPN, ASTN1,
ASTN2, ASXL1, ASXL2, ATAT1, ATCAY, ATG14, ATG2A, ATG9B, ATM, ATMIN, ATN1, ATP11C, ATP1B1, ATP23, ATP2A1, ATP2A3, ATP2B4, ATP4A, ATP5F1D, ATP6V0A2, ATP6V0B, ATP6V0D1, ATP6V1E2, ATP6V1F, ATP8A1,
ATP8B3, ATPAF2, ATXN1, AVIL, AVP, AVPR2, AZI2, B3GALNT2, B3GALT4, B3GAT3, B3GNT2, B3GNT7, B3GNT8, B4GALT2, BACE1, BACH1, BACH2, BAIAP2, BAIAP2L1, BAMBI, BARX2, BATF3, BAX, BAZ2B, BBS1,
BCAM, BCAN, BCAP31, BCAS3, BCAT1, BCL11A, BCL11B, BCL2L13, BCL7A, BCORL1, BDKRB1, BEST3, BGN, BHLHE40, BHLHE41, BICC1, BIN1, BMP2, BMP7, BNIP1, BNIP3, BNIP3L, BOD1, BOLA3, BPIFB4,
BRAP, BRD2, BRI3BP, BRINP2, BRMS1, BRSK2, BSG, BTBD3, BTG2, BTG3, BTN2A2, BUD13, C1QL2, C1QL4, C1QTNF1, C1QTNF9, C2CD2L, C5AR1, CACNA1B, CACNA1C, CACNA1G, CACNA2D4, CACNB1, CACNB3, CACNG1,
CACNG4, CAD, CADM2, CADM4, CADPS2, CALM1, CALN1, CAMK1G, CAMK2A, CAMK2D, CAMK2G, CAPG, CAPN1, CAPN10, CAPN12, CAPN5, CAPN7, CAPN9, CAPZA2, CARD10, CARD14, CARTPT, CASQ1, CASTOR1, CAV2,
CAVIN1, CBARP, CBLN2, CBX8, CCDC102A, CCDC106, CCDC137, CCDC141, CCDC28B, CCDC38, CCDC69, CCDC71, CCDC88A, CCDC9, CCDC93, CCL17, CCN4, CCND2, CCNT1, CCR6, CCS, CCT3, CCT7, CD109, CD151,
CD22, CD248, CD27, CD276, CD2BP2, CD320, CD47, CD5, CD6, CD63, CD83, CDC14B, CDC37L1, CDC42BPB, CDC42EP2, CDC42EP3, CDC42EP4, CDC73, CDCA7L, CDH11, CDH15, CDH22, CDH23, CDH3, CDK12,
CDK14, CDK18, CDK5R1, CDK5RAP3, CDK9, CDSN, CDT1, CDV3, CEACAM16, CEACAM19, CEBPA, CEBPE, CEBPZ, CEL, CELA1, CELA2A, CELA3B, CELF3, CELF6, CELSR2, CELSR3, CENATAC, CEND1, CEP120, CEP55,
CEP57L1, CEP70, CERCAM, CERK, CES5A, CFAP184, CFAP52, CFAP57, CFD, CFI, CFTR, CGRRF1, CHAF1B, CHCHD2, CHD6, CHD9, CHGA, CHIC2, CHID1, CHKB, CHMP2A, CHRD, CHRM4, CHRNA3, CHRNB1,
CHRND, CHRNG, CHST10, CHUK, CIBAR2, CIC, CIMAP1A, CIMAP1C, CIMAP1D, CITED1, CKM, CKMT1A, CLCF1, CLCNKB, CLDN10, CLDN11, CLDN12, CLDN18, CLDN19, CLDN25, CLDN3, CLDN4, CLDN7, CLDN9, CLEC11A,
CLEC18A, CLEC4F, CLIC3, CLIP1, CLMN, CLN3, CLOCK, CLPS, CLPTM1L, CLSTN1, CLU, CMKLR1, CMPK2, CMTM3, CMTM4, CMTM5, CNGA3, CNGA4, CNIH2, CNIH4, CNN2, CNPY2, CNPY3, CNPY4, CNTFR,
COASY, COCH, COIL, COL11A2, COL1A1, COL23A1, COL27A1, COL2A1, COL4A2, COL4A4, COL5A1, COL6A2, COMMD9, COMP, COPB1, COPS6, COPS7A, COPS7B, COQ2, COQ9, CORO1A, CORO1B, COX19, COX20, COX4I2,
COX5B, COX7A2, COX7C, CPLX1, CPNE3, CPNE7, CPNE8, CPNE9, CPSF2, CPSF4L, CPT1B, CPTP, CPXM1, CPZ, CRACR2B, CREG1, CREG2, CRELD1, CRELD2, CRIP1, CRIP2, CRIPTO, CRK, CRKL, CRLF1,
CROCC, CRTAM, CRTC3, CRY1, CRYAA, CRYBB1, CRYBB2, CRYBB3, CRYGD, CRYZL1, CSDC2, CSF2, CSF3, CSK, CSNK2A2, CSRNP2, CST7, CSTB, CTBP2, CTDP1, CTDSP1, CTDSP2, CTDSPL, CTR9, CTSB,
CTSF, CTSK, CTSL, CTSW, CTTN, CTXN1, CUEDC2, CUTA, CUX1, CUX2, CWH43, CXCR1, CXXC4, CYB561, CYB5D2, CYB5R3, CYBA, CYCS, CYFIP2, CYP11B1, CYP1B1, CYP26A1, CYP26B1, CYP27A1, CYP2S1,
CYTH1, DAGLB, DAP, DARS1, DAZAP2, DAZL, DBH, DBN1, DBP, DBT, DBX1, DCTN2, DCTN5, DCXR, DDB2, DDR2, DDX17, DDX39B, DDX54, DDX6, DECR2, DEF6, DENND2D, DENND6B, DEXI,
DGCR2, DGCR6, DGKQ, DGKZ, DHCR24, DHH, DHRS7, DHX30, DHX58, DHX9, DICER1, DIO1, DIO3, DIPK1C, DIRAS1, DISC1, DLGAP1, DLGAP3, DLGAP4, DLL4, DMBX1, DMKN, DMPK, DMTF1, DMWD,
DNAJA1, DNAJB11, DNAJB12, DNAJB3P, DNAJB8, DNAJB9, DNAJC1, DNAJC14, DNAJC22, DNAJC25, DNAJC6, DNASE1L2, DNER, DNM3, DNMT3L, DNPEP, DOCK3, DOHH, DOK3, DOT1L, DPAGT1, DPEP1, DPH1, DPH2, DPM3,
DPP10, DPP6, DPPA3, DPYD, DPYS, DPYSL3, DRAP1, DRD3, DRP2, DSCAM, DSCR8, DTNBP1, DTX3, DTX4, DUOXA1, DUS3L, DUSP12, DUSP2, DUSP23, DUSP28, DUSP3, DUSP4, DUSP6, DUSP9, DYNC1LI1,
DYNC1LI2, DYNLT4, DYSF, EBF2, ECE2, ECEL1, ECHDC2, ECI1, ECM1, EDEM2, EDIL3, EDNRB, EEF1A1, EEF2K, EFEMP2, EFNA1, EFNA5, EFNB3, EFS, EGFL7, EGFR, EGLN2, EGR4, EHBP1L1, EHD2,
EIF1, EIF1AD, EIF2AK2, EIF2S1, EIF3G, EIF3I, EIF4EBP3, EIF4H, ELANE, ELAVL4, ELF3, ELL, ELL3, ELMO2, ELN, ELOF1, ELOVL1, EMC2, EMC9, EMILIN3, EMP1, EMP3, EMX2, ENDOG, ENDOU,
ENG, ENO2, ENPP7, ENTPD6, ENTREP2, EPB41L1, EPHA4, EPHB2, EPHB4, EPN2, EPPK1, EPS15L1, EPS8L2, EPS8L3, EPSTI1, ERC1, ERCC2, ERCC8, ERF, ERGIC2, ERLIN2, ERMAP, ERP29, ESPN, ESYT1,
ETNK2, ETNPPL, ETS2, ETV2, ETV4, EVA1B, EVL, EVPL, EXOSC9, EXTL1, EYA3, EYA4, EZH2, F12, F2, F2R, FADS2, FAF1, FAM120C, FAM131A, FAM131B, FAM168B, FAM180A, FAM193B, FAM20B,
FAM20C, FAM53A, FAM53C, FANCB, FAR1, FAR2, FASTK, FBF1, FBL, FBLIM1, FBLL1, FBN1, FBN2, FBP1, FBXL14, FBXL18, FBXO25, FBXO44, FBXO6, FBXW4, FBXW5, FBXW8, FCGR2B, FCHSD2, FDPS,
FEN1, FES, FETUB, FEZ1, FEZ2, FGD2, FGF1, FGF11, FGF13, FGF18, FGF2, FGF20, FGF9, FGFBP3, FGFR4, FGR, FHDC1, FHIP1B, FIGLA, FITM1, FKBP2, FLT3, FMN1, FN1, FN3K,
FNDC3A, FOLH1, FOXA3, FOXB2, FOXD2, FOXF2, FOXI1, FOXJ1, FOXL1, FOXN1, FOXN4, FOXO3, FPGS, FRMD5, FRMD6, FRS3, FRZB, FSCN1, FSCN2, FSD1L, FST, FTCD, FUT1, FUT9, FXYD1,
FXYD4, FXYD5, FXYD7, FYCO1, FYTTD1, FZD5, FZD8, FZR1, GAA, GABRB3, GABRD, GABRP, GAD1, GAD2, GAL, GAL3ST4, GALE, GALNT12, GALNT13, GALNT14, GALNT18, GALNT7, GALR3, GALT, GAPDH,
GAR1, GAREM1, GARIN5B, GAS6, GATA1, GBF1, GBP6, GBX1, GBX2, GCDH, GCGR, GCHFR, GCKR, GCNT2, GCSAM, GDAP1L1, GDE1, GDF1, GDF15, GDF5, GDF6, GDI2, GDNF, GEM, GEMIN2,
GFAP, GFI1, GFPT2, GFRA2, GFRA3, GFUS, GGA1, GGNBP1, GGPS1, GGT5, GGT6, GH1, GHRL, GIMAP3P, GIT1, GJA3, GJA4, GJB4, GJB5, GJC2, GK2, GLB1L2, GLMN, GLP1R, GLRA3,
GLRB, GLRX, GLT1D1, GLT6D1, GLT8D2, GLYR1, GMPPA, GMPPB, GNA11, GNA14, GNAI3, GNAO1, GNAZ, GNB3, GNB4, GNG13, GNG3, GNPTAB, GOLGA4, GOLM1, GOLT1A, GOSR2, GPAT3, GPATCH11, GPBAR1,
GPC1, GPC4, GPHN, GPR101, GPR119, GPR132, GPR137B, GPR142, GPR146, GPR150, GPR156, GPR158, GPR20, GPR3, GPR37L1, GPR45, GPR68, GPR83, GPRC5C, GPRIN3, GPT, GPT2, GPX4, GPX6, GRAMD4,
GREM2, GRHPR, GRID1, GRIK4, GRIK5, GRIN2D, GRK1, GRK2, GRK5, GRPEL1, GRPR, GRWD1, GSAP, GSDMA, GSK3B, GSN, GSTM1, GSTM4, GSTO1, GSX1, GSX2, GTPBP3, GTPBP6, GTSE1, GUCA2A,
GUCA2B, GUCY1A1, GXYLT1, GZF1, GZMM, H1-10, H2BC1, H3C8, H4C8, HACL1, HAL, HAMP, HAPLN3, HAUS7, HDAC11, HDAC5, HDC, HEATR1, HERC4, HES2, HES6, HES7, HEY2, HEYL, HFM1,
HGS, HHAT, HHATL, HHEX, HIC2, HINT1, HIPK1, HIVEP2, HJV, HMGA1, HMGA2, HMGCS1, HNF1A, HNF4A, HNRNPA1, HNRNPDL, HNRNPL, HOOK2, HORMAD1, HOXA10, HOXA13, HOXA5, HOXA6, HOXB1, HOXB13,
HOXB2, HOXB4, HOXC10, HOXC5, HOXC6, HOXD10, HOXD12, HOXD9, HR, HRH1, HRH4, HRK, HS2ST1, HS3ST6, HSBP1, HSD11B2, HSD17B1, HSD3B7, HSF4, HSP90B1, HSPA12A, HSPA12B, HSPA5, HSPB7, HSPB8,
HSPH1, HTR3A, HUS1, HUWE1, HVCN1, ICAM1, ICAM4, ICAM5, IDH2, IDH3A, IFI35, IFIT1, IFNGR2, IFNL2, IFRD2, IFT172, IFT46, IGF2BP1, IGF2BP2, IGFALS, IGFBP4, IGFL3, IGFLR1, IGSF21, IGSF3,
IHH, IKBKB, IL10RA, IL10RB, IL11, IL12B, IL12RB1, IL15, IL15RA, IL16, IL17C, IL18BP, IL18R1, IL20RA, IL20RB, IL21R, IL25, IL2RB, IL2RG, IL34, IL4I1, IL5, IL7, IL9R, ILF3,
IMMT, IMPA1, INF2, INHA, INHBE, INMT, INO80, INO80B, INO80C, INPP5A, INPP5F, INPP5J, INSIG1, INSIG2, INTS6, INVS, IP6K3, IPO4, IPO5, IQCC, IRF1, IRF3, IRF4, IRS1, IRX1,
IRX3, IRX5, ISCA1, ISG20, ITGA5, ITGB1, ITIH1, ITIH3, ITIH4, ITM2A, ITPK1, ITPR2, IZUMO1, IZUMO1R, JAK3, JMJD8, JOSD2, JPH3, JPH4, JRK, JUND, KAZN, KCNA1, KCNA3, KCNC2,
KCND1, KCND2, KCND3, KCNE2, KCNH2, KCNH6, KCNJ11, KCNJ16, KCNJ2, KCNJ6, KCNK4, KCNK6, KCNK7, KCNMA1, KCNMB1, KCNMB4, KCNN1, KCNN2, KCNN4, KCNQ1, KCNQ3, KCP, KCTD2, KCTD5, KCTD6,
KCTD9, KDELR1, KDM2B, KDM6A, KDM6B, KDR, KHDRBS1, KHK, KHNYN, KIF17, KIF1C, KIF2A, KIF5A, KIF6, KIFC2, KISS1R, KLC3, KLF10, KLF13, KLF15, KLF17, KLHDC7A, KLHDC8B, KLHL18, KLHL26,
KLHL32, KLHL36, KLK10, KLK11, KLK7, KLK8, KLK9, KLRG2, KMT2B, KMT5C, KNDC1, KPTN, KRABD3, KREMEN1, KREMEN2, KRIT1, KRT1, KRT15, KRT16, KRT17, KRT19, KRT2, KRT31, KRT7, KRT71,
KRT73, KRT75, KRT76, KRTAP16-1, KRTAP4-16, KRTAP4-7, KRTAP6-1, KRTAP9-1, KRTCAP3, KYAT3, L1CAM, LACTB2, LAG3, LALBA, LAMA1, LAMP2, LAT, LCAT, LCN10, LCN12, LCN2, LCN9, LDB1, LDHA, LDOC1,
LEFTY1, LEMD2, LENEP, LENG9, LEP, LEPROT, LGALS7, LGI3, LGI4, LGR5, LHB, LHFPL6, LHX5, LHX6, LIF, LIG1, LIM2, LIMCH1, LIME1, LIMK1, LIMS1, LIN52, LIN7B, LIPA, LITAF,
LLGL2, LMAN1, LMNB1, LMTK1, LMTK3, LMX1B, LOXL1, LOXL2, LPAR1, LPAR2, LPIN1, LRATD1, LRCH1, LRFN1, LRFN4, LRFN5, LRG1, LRIG3, LRP4, LRP5, LRRC1, LRRC2, LRRC20, LRRC24, LRRC3,
LRRC55, LRRC59, LRRC8A, LRRC8D, LRRC9, LRRFIP1, LRTM2, LSM14B, LSP1, LSR, LSS, LST1, LTA, LTA4H, LTB, LTB4R, LTB4R2, LTBP1, LTBR, LTC4S, LY6E, LYL1, LYPD3, LYPD6B, LYPLA2,
LYPLAL1, LYRM1, LYRM2, LYRM4, LYRM7, LYSMD4, MACO1, MACROH2A2, MADD, MAF, MAG, MAGED1, MAL, MAML3, MAN2C1, MAOA, MAP2K7, MAP3K1, MAP3K14, MAP3K2, MAP3K3, MAPK1, MAPK12, MAPK13, MAPK4,
MAPK8IP1, MAPK8IP3, MAPKAPK5, MAPT, MARCKS, MARVELD3, MAST2, MATN2, MATN3, MATN4, MAVS, MBLAC2, MBNL3, MCAM, MCAT, MCOLN2, MDK, ME2, MEA1, MECOM, MED12, MED14, MED16, MED18, MED30,
MEF2A, MEGF10, MELTF, METTL15, METTL16, METTL17, METTL2A, METTL4, METTL8, MEX3A, MEX3D, MFAP2, MFSD2B, MFSD6, MFSD6L, MGAT4B, MGLL, MICALL2, MIDN, MIER3, MIOS, MIPEP, MIX23, MIXL1, MKNK2,
MLLT1, MLX, MLXIPL, MMAA, MMD2, MMP11, MMP14, MMP21, MMP25, MMP28, MND1, MNX1, MOB2, MOGS, MORC4, MORN2, MOSPD1, MPG, MRAS, MRGPRE, MRGPRF, MRM3, MRPL12, MRPL17, MRPL24,
MRPL33, MRPL37, MRPL52, MRPL53, MRPL55, MRPS9, MRTFB, MRTO4, MS4A1, MS4A10, MSLN, MSN, MSRB1, MT1A, MT2A, MT4, MTA2, MTA3, MTDH, MTFP1, MTHFD1, MTHFR, MTHFSD, MTMR11, MTRF1L,
MUC1, MUC5B, MUC6, MUS81, MVP, MXD3, MYBBP1A, MYBPC3, MYBPHL, MYCN, MYD88, MYF5, MYG1, MYH10, MYH14, MYH6, MYH7, MYL10, MYL12B, MYL6, MYL6B, MYMK, MYO15A, MYO18A, MYO19,
MYO1D, MYO7A, MYOD1, MYOM1, N4BP2L2, N4BP3, NAA38, NAALADL1, NACC2, NAE1, NAGA, NAGS, NAP1L4, NAPSA, NARF, NASP, NAT14, NAV1, NCAN, NCAPG2, NCAPH2, NCF1, NCKAP5, NCKIPSD, NCLN,
NCOR2, NDEL1, NDRG2, NDRG4, NDUFA9, NDUFB6, NDUFS1, NDUFS7, NECAB2, NECTIN1, NECTIN2, NECTIN3, NEDD4, NEDD9, NEFL, NEFM, NEIL1, NEK6, NELL2, NET1, NETO1, NEU3, NEURL4, NEUROG1, NF1,
NFAM1, NFASC, NFATC1, NFATC2, NFATC4, NFIB, NFIC, NFIL3, NFKB2, NFKBIL1, NGFR, NHERF2, NHLH1, NHLRC1, NHLRC4, NIBAN2, NIPA1, NIPSNAP3B, NKRF, NKX2-3, NKX6-1, NLGN1, NLGN2, NME3, NME4,
NMUR1, NNAT, NOL3, NOP2, NOS3, NOVA2, NPAS1, NPAS3, NPAS4, NPB, NPC1L1, NPFF, NPHP4, NPHS1, NPR2, NPR3, NPRL2, NPY4R, NPY5R, NR1D2, NR2C2AP, NR2E3, NR2F2, NR3C1, NR4A1,
NRARP, NRCAM, NRG3, NRIP3, NRN1, NRSN1, NRTN, NSMF, NSUN3, NT5E, NTF3, NTN3, NTN5, NTRK2, NTSR1, NUAK1, NUCB1, NUDT1, NUDT16L1, NUDT18, NUDT19, NUDT8, NUMBL, NUP153, NUP54,
NUP98, NVL, NXPE2, NXPH3, NXPH4, NYX, OAS2, OAS3, OCA2, ODAD1, ODC1, ODF2, OGG1, OLIG2, OLR1, ONECUT1, ONECUT3, OPALIN, OPLAH, OPRM1, ORMDL2, OS9, OSM, OTOF, OTUB2,
OTULINL, OTX1, P2RY4, P2RY6, P3H1, P3H3, P4HA2, PA2G4, PABIR1, PACSIN1, PADI1, PAFAH1B3, PAICS, PANK1, PAPLN, PAQR4, PAQR8, PAQR9, PARD6A, PARVB, PARVG, PATE2, PATL1, PAWR, PAX2,
PAX4, PAX5, PAX6, PAX7, PAX8, PBX4, PCBD1, PCBP3, PCBP4, PCCB, PCDH12, PCDH7, PCDH8, PCID2, PCIF1, PCMTD2, PCNT, PCNX3, PCOLCE, PCP2, PCYT2, PDCD4, PDCD7, PDE1C, PDE4A,
PDE4C, PDE4DIP, PDE6D, PDE6G, PDGFB, PDGFRB, PDIK1L, PDK4, PDLIM4, PDPN, PDRG1, PDX1, PEF1, PELO, PER1, PFDN5, PFKFB1, PFKFB4, PFKL, PFKP, PFN3, PFN4, PGBD5, PGP, PGPEP1,
PHB2, PHETA1, PHF13, PHF19, PHOX2A, PHPT1, PI4K2A, PIAS2, PIAS4, PICALM, PID1, PIGF, PIGH, PIGN, PIGQ, PIGS, PIGU, PIGX, PIGZ, PIK3R2, PIK3R3, PIM1, PIMREG, PIP4K2C, PIP5KL1,
PISD, PITPNA, PITPNB, PITX2, PITX3, PJA1, PKM, PKN3, PKNOX1, PKP3, PLA2G2D, PLA2G4D, PLAAT1, PLAC8, PLAG1, PLAU, PLCB1, PLCD1, PLCD3, PLCG1, PLEC, PLEKHA6, PLEKHF2, PLEKHG5, PLEKHM1,
PLIN4, PLIN5, PLK1, PLP2, PLSCR3, PLXDC1, PLXNA3, PLXNB1, PMF1, PNKD, PNMA1, PNMA3, PNMT, PNOC, PNPLA1, PNPLA2, PNRC2, PODN, PODNL1, PODXL2, POFUT2, POLD2, POLD4, POLE2, POLI,
POLN, POLR1D, POLR1E, POLR2B, POLR2D, POMP, POP7, POR, POU2F3, POU4F2, POU4F3, POU5F1, POU6F1, PPARA, PPIE, PPIL3, PPIL4, PPM1J, PPP1R10, PPP1R13B, PPP1R13L, PPP1R14B, PPP1R16A, PPP1R1A, PPP1R9A,
PPP1R9B, PPP2R2C, PPP2R2D, PPP2R5B, PPP3CC, PPP4R3B, PPP6R1, PPY, PRCP, PREPL, PRICKLE3, PRIMA1, PRKAB1, PRKACA, PRKAG1, PRKAG2, PRKAR1A, PRKAR2B, PRKCB, PRKCD, PRKCH, PRKD2, PRKG1, PRKX, PRM1,
PRODH2, PROM1, PROM2, PRPH, PRR15L, PRR3, PRR5, PRR7, PRRC2B, PRSS12, PRSS22, PRSS27, PRSS41, PRTN3, PRUNE1, PSCA, PSD2, PSEN2, PSMB10, PSMB11, PSMC4, PSMC6, PSMD2, PSMD5, PSME1,
PSRC1, PSTPIP1, PSTPIP2, PTCD1, PTGDS, PTGER2, PTGER3, PTGFRN, PTGIR, PTGIS, PTGR1, PTMS, PTP4A3, PTPN1, PTPN14, PTPN18, PTPRB, PTPRCAP, PTPRG, PTPRVP, PUF60, PUM1, PURB, PUS3, PXDN,
PXN, PXYLP1, PYCR1, PYGL, QRICH2, RAB10, RAB11FIP5, RAB20, RAB25, RAB28, RAB30, RAB31, RAB37, RAB3IL1, RAB40C, RAB43, RAB4B, RAB6A, RAB9B, RABEP2, RABEPK, RABGGTA, RABIF, RAC1, RAC3,
RAE1, RAI1, RAI14, RALA, RALBP1, RALY, RAMP1, RANBP1, RANBP3, RAP1GDS1, RAPSN, RARG, RASA2, RASA4, RASD1, RASGRP1, RASGRP2, RASL10A, RASSF7, RASSF8, RB1, RBBP6, RBKS, RBM34, RBM38,
RBMS1, RBMS3, RBP1, RBP7, RBPJL, RCAN2, RCAN3, RCC1L, RCCD1, RCE1, RCN2, RCN3, RCOR1, RDH8, RECK, RECQL, REEP3, REEP4, REEP6, RELA, REPIN1, RET, RETREG1, RETREG2, RFFL,
RFNG, RFWD3, RFX1, RFX2, RGMB, RGS6, RGS7, RGS9, RHBDF1, RHBDF2, RHBDL1, RHO, RHOC, RHOG, RHOQ, RHOT2, RIIAD1, RILP, RILPL2, RIMS1, RIMS3, RIN1, RING1, RIPK2, RIPK3,
RLN1, RMDN1, RMI1, RMND5A, RNASE13, RNASE4, RNASEH2A, RNASEK, RND1, RNF123, RNF126, RNF128, RNF139, RNF144B, RNF152, RNF166, RNF207, RNF208, RNF215, RNF31, RNF5, RNPEP, RNPEPL1, ROR1, RPA3,
RPGRIP1L, RPH3A, RPL12, RPL13A, RPL18A, RPL27, RPL28, RPL30, RPL34, RPL35, RPL3L, RPL7A, RPRM, RPS11, RPS6KA2, RPS6KA3, RPS6KB2, RPUSD1, RPUSD4, RRAGB, RRAS2, RREB1, RRM1, RRP36, RRS1,
RSAD2, RSPH6A, RSPH9, RTCA, RTL5, RTN4, RUMY1, RUNDC3A, RUNX1T1, RUSC1, RWDD2A, RXYLT1, RYBP, RYR1, RYR2, S100A13, S100A14, S100A5, S100A6, S1PR2, S1PR4, SAA1, SACK1A, SACK1H, SAFB2,
SALL3, SAMD10, SAMD14, SAMD4A, SAMD8, SARDH, SART1, SASH3, SATB1, SCAMP1, SCARB1, SCARF1, SCN1B, SCN4A, SCNN1A, SCNN1B, SCO2, SCRIB, SCRN2, SCRT1, SCT, SCTR, SCUBE2, SCX, SDC1,
SDCCAG8, SDHAF1, SDHB, SDK2, SDR9C7, SDSL, SEBOX, SEC11A, SEC14L1, SEC14L3, SEC14L4, SEC16A, SEC22C, SEC61G, SEC63, SEL1L3, SELENOW, SEMA3B, SEMA3F, SEMA3G, SEMA4A, SEMA6B, SENP5, SENP8, SERBP1,
SERF2, SERPINA9, SERPINB5, SERPINB9, SERPINE1, SERPINF1, SERPINI1, SESN3, SETD3, SETD5, SEZ6, SEZ6L2, SF3B2, SFN, SFPQ, SFR1, SFRP4, SFRP5, SFT2D1, SFTPC, SFTPD, SGCD, SGK1, SGPL1, SH2B2,
SH2D4B, SH3BGR, SH3BGRL3, SH3BP1, SH3PXD2B, SH3RF2, SH3TC2, SH3YL1, SHD, SHH, SHISA4, SHISA5, SHISA6, SHKBP1, SIDT1, SIGIRR, SIGLEC5, SIK2, SIN3A, SINHCAF, SIRPA, SIRT1, SIRT5, SIT1, SIX4,
SKA1, SKAP1, SKI, SKIC8, SLBP, SLC10A5, SLC12A5, SLC13A2, SLC13A3, SLC13A5, SLC14A1, SLC15A3, SLC16A11, SLC16A3, SLC17A9, SLC18A2, SLC19A2, SLC19A3, SLC1A5, SLC1A7, SLC20A1, SLC22A14, SLC22A20P, SLC22A8, SLC24A1,
SLC25A10, SLC25A14, SLC25A15, SLC25A17, SLC25A23, SLC25A26, SLC25A34, SLC25A4, SLC26A10P, SLC26A11, SLC26A9, SLC27A2, SLC28A1, SLC28A3, SLC2A1, SLC2A6, SLC2A8, SLC30A1, SLC30A5, SLC30A9, SLC33A2, SLC34A3, SLC35A2, SLC35B1, SLC35D1,
SLC35D2, SLC35E1, SLC35F4, SLC35G1, SLC36A3, SLC37A3, SLC38A11, SLC38A8, SLC39A10, SLC39A11, SLC39A3, SLC39A5, SLC39A7, SLC41A3, SLC43A2, SLC44A1, SLC44A3, SLC44A4, SLC48A1, SLC4A4, SLC50A1, SLC5A1, SLC5A3, SLC5A5, SLC5A6,
SLC5A9, SLC66A1, SLC6A1, SLC6A19, SLC6A8, SLC7A10, SLC7A2, SLC7A3, SLC7A4, SLC7A5, SLC7A8, SLC8A2, SLC9A8, SLC9D1, SLCO2A1, SLCO3A1, SLCO4A1, SLIT1, SLURP1, SMAD4, SMARCA1, SMARCA2, SMARCAL1, SMC4, SMG1,
SMG7, SMNDC1, SMUG1, SMYD5, SNAI1, SNAI3, SNAP29, SNAPC2, SNAPC4, SNCAIP, SND1, SNRNP200, SNRNP25, SNRNP35, SNRNP70, SNRPD3, SNTG2, SNX1, SNX12, SNX20, SNX30, SNX31, SNX33, SNX4, SNX6,
SOAT2, SOBP, SOCS1, SOCS7, SORBS3, SORCS1, SOST, SOWAHD, SOX11, SOX12, SOX13, SOX15, SOX6, SOX7, SOX8, SPAG11B, SPAG16, SPATS2, SPATS2L, SPDEF, SPG21, SPG7, SPHK2, SPIB, SPINK8,
SPINT1, SPOCK2, SPON2, SPRED1, SPRN, SPRY4, SPRYD3, SPRYD4, SPSB3, SRCIN1, SRD5A2, SREK1IP1, SRGN, SRM, SRRM4, SRSF7, SRXN1, SSBP3, SSH2, SSTR1, SSTR3, SSX2IP, ST3GAL1, ST3GAL2, ST6GALNAC2,
ST8SIA1, ST8SIA2, ST8SIA4, ST8SIA6, STAG3, STAMBP, STARD3, STARD6, STBD1, STEAP3, STK11, STK25, STMN1, STMN2, STOML1, STOML3, STRIP1, STRN, STRN3, STT3A, STUB1, STX12, STX4, STX5, STXBP6,
SUGCT, SULT4A1, SUMO2, SUMO3, SUN1, SUN5, SURF2, SURF4, SUSD2, SUSD3, SVBP, SVEP1, SVIL, SWI5, SYAP1, SYF2, SYN1, SYNC, SYNCRIP, SYNGR2, SYNJ2, SYT13, SYT14, SYT16, SYT2,
SYT3, SYT5, SYT7, SYT8, SYTL3, TAAR5, TACC2, TACC3, TACR1, TACR3, TADA2A, TAF9, TAFA1, TAFA5, TAFAZZIN, TAGLN2, TALDO1, TAP1, TAPBP, TAPBPL, TARBP2, TAS1R1, TAS1R3, TBATA, TBC1D14,
TBC1D15, TBC1D24, TBCB, TBX10, TBX18, TBX3, TBX4, TBX6, TBXA2R, TBXT, TCAF1, TCAP, TCERG1L, TCF15, TCF25, TCF3, TCF7, TCL1A, TCP11L2, TDRD3, TEF, TENT4A, TEP1, TERF1, TERF2IP,
TEX2, TFAP2C, TFAP2E, TFB1M, TFDP1, TFEB, THAP3, THBD, THBS3, THOC3, THOC5, THOC6, THOP1, THPO, THSD4, TIFA, TIGD3, TIMM10B, TIMM13, TIMP2, TIMP3, TINAGL1, TIPE3, TJAP1, TJP1,
TJP3, TLE3, TLR3, TM7SF2, TMA7, TMBIM1, TMCC2, TMCO6, TMEFF2, TMEM100, TMEM102, TMEM119, TMEM120B, TMEM121, TMEM121B, TMEM125, TMEM126B, TMEM127, TMEM132E, TMEM134, TMEM135, TMEM141, TMEM14A, TMEM154, TMEM161B,
TMEM175, TMEM179B, TMEM205, TMEM218, TMEM223, TMEM229B, TMEM25, TMEM39A, TMEM42, TMEM54, TMEM59L, TMEM62, TMEM67, TMEM79, TMEM82, TMEM88, TMEM97, TMSB15A, TMTC2, TMUB1, TNF, TNFAIP1, TNFRSF12A, TNFRSF13C, TNFRSF14,
TNFRSF25, TNFSF10, TNFSF11, TNFSF14, TNIP2, TNNI1, TNNI2, TNNT1, TNNT3, TNP2, TNPO3, TNS2, TNS4, TOMM34, TOMM40, TOMM6, TOMM7, TOR1A, TOR2A, TOX3, TPBG, TPCN1, TPI1, TPM1, TPPP3,
TPRA1, TPSB2, TPSG1, TRADD, TRAFD1, TRAPPC3, TRAPPC6A, TRAPPC8, TRAPPC9, TREM1, TREX1, TRIL, TRIM14, TRIM26, TRIM29, TRIM3, TRIM39, TRIM6, TRIM63, TRIM65, TRIM69, TRIOBP, TRIP10, TRIP12, TRIP6,
TRMT5, TRMU, TRPA1, TRPC2, TRPC4, TRPC4AP, TRPM3, TRPM4, TRPM6, TRPV3, TRPV5, TSC22D3, TSC22D4, TSEN2, TSFM, TSNAXIP1, TSPAN3, TSPAN32, TSPAN33, TSPO, TSPYL3, TSPYL4, TSSC4, TSSK2, TSSK3,
TTC16, TTC22, TTC36, TTC39A, TTC39B, TTC7A, TTPAL, TUBA8, TUBAL3, TUBB2A, TUBB2B, TUBG1, TUBGCP2, TUSC1, TVP23A, TWIST2, TWSG1, TXLNG, TXNDC16, TXNDC17, TXNDC5, TXNDC9, TXNL1, TXNRD2, TYK2,
UACA, UAP1L1, UBA5, UBAC2, UBAP2L, UBE2C, UBE2D3, UBE2I, UBE2M, UBE2S, UBE2V1, UBE2Z, UBE4B, UBL3, UBL5, UBN1, UBQLN4, UBR1, UBTF, UBXN2A, UBXN6, UBXN8, UCHL3, UCHL5, UCP1,
UFSP1, UNC119, UNC119B, UNC13A, UNC50, UNC5A, UNC5CL, UNC5D, UNC93B1, UNKL, UPF1, UPK1A, UPK3A, USHBP1, USP18, USP27X, USP7, UTP18, VAC14, VANGL2, VAV2, VAX1, VCL, VDAC2, VDR,
VEGFC, VEPH1, VGF, VGLL2, VILL, VIPAS39, VIPR2, VKORC1L1, VPREB3, VPS16, VPS33A, VPS33B, VPS37A, VPS39, VPS52, VSIG2, VTCN1, VTI1B, VTN, WAC, WAPL, WBP1, WBP4, WDFY3, WDHD1,
WDR1, WDR11, WDR12, WDR13, WDR24, WDR26, WDR4, WDR45B, WDR59, WDR74, WDR91, WEE1, WFDC1, WFDC13, WIF1, WIPI1, WNT10B, WNT11, WNT2B, WNT3, WNT5A, WNT6, WNT7A, WNT7B, WRAP73,
WSB2, WTIP, WWC1, WWC2, WWP2, XAB2, XK, XKR4, XKR9, XPNPEP2, XPO1, XPR1, XTBD1, YEATS4, YIF1A, YIF1B, YIPF1, YIPF2, YIPF4, YJU2, YJU2B, YPEL1, YPEL3, YRDC, YWHAG,
YWHAZ, ZAR1, ZBP1, ZBTB14, ZBTB16, ZBTB22, ZBTB32, ZBTB39, ZBTB48, ZBTB5, ZBTB7A, ZBTB7B, ZBTB9, ZC3H10, ZC3H12A, ZC3H4, ZC3H8, ZCWPW1, ZDHHC14, ZDHHC2, ZDHHC8, ZDHHC9, ZFAND2B, ZFAND3, ZFP14,
ZFP36L2, ZFP37, ZFP69, ZFP82, ZFPM1, ZFR, ZFYVE19, ZHX2, ZMAT3, ZMIZ2, ZMYND10, ZMYND12, ZMYND8, ZNF276, ZNHIT1, ZNRD2, ZRANB2, ZSCAN20, ZSCAN22, ZYG11B
